# nucleotide-excision repair, DNA gap filling

Organism: Gallus gallus
Source: Gene Ontology annotations
Aspect: biological process
Evidence codes: IBA biological aspect of ancestor; IEA electronic annotation

Repair of the gap in the DNA helix by DNA polymerase and DNA ligase after the portion of the strand containing the lesion has been removed by pyrimidine-dimer repair enzymes.

Genes annotated directly (5):
- POLD3 (DNA polymerase delta 3, accessory subunit): involved in, IBA
- POLD1 (DNA polymerase delta 1, catalytic subunit): involved in, IEA
- POLE (DNA polymerase epsilon, catalytic subunit): involved in, IBA; IEA
- POLK (DNA polymerase kappa): involved in, IEA
- LIG4 (DNA ligase 4): involved in, IBA; IEA

Identifier: GO:0006297
Parent terms: is a DNA metabolic process; part of nucleotide-excision repair
